GO0060052 neurofilament cytoskeleton organization
Mus musculus, miEAA, miRWalk GO mature

microRNAs (5):
- mmu-miR-124-3p
- mmu-miR-17-5p
- mmu-miR-223-3p
- mmu-miR-324-3p
- mmu-miR-541-5p
